Organism: Canis lupus familiaris
Source: Gene Ontology annotations
Aspect: biological process
Evidence codes: IBA biological aspect of ancestor; IEA electronic annotation

Genes annotated directly (2):
- SLC26A5 (solute carrier family 26 member 5): involved in, IBA
- SLC26A7 (solute carrier family 26 member 7): involved in, IBA; IEA

Genes annotated directly: involved in, IEA (7):
SLC26A2, CELSR3, SLC26A8, SLC26A9, SLC26A10, SLC26A4, SLC26A1

GO term: oxalate transport
The directed movement of oxalate into, out of or within a cell, or between cells, by means of some agent such as a transporter or pore. Oxalate, or ethanedioic acid, occurs in many plants and is highly toxic to animals.
Identifier: GO:0019532
Synonyms: ethanedioate transport; ethanedioic acid transport; oxalic acid transport
Parent terms: is a dicarboxylic acid transport
